NSC38721
Homo sapiens, Probes & Drugs

Targets (5):
- CYP2C19 (cytochrome P450 family 2 subfamily C member 19): biochemical pActivity 6.2
- CYP2C9 (cytochrome P450 family 2 subfamily C member 9): biochemical pActivity 4.8
- LEF: biochemical pActivity 4.9
- HIF1A (hypoxia inducible factor 1 subunit alpha): biochemical pActivity 4.6
- TSHR (thyroid stimulating hormone receptor): biochemical pActivity 4.7
